ITGA8
Homo sapiens, miEAA, NPInter mature

microRNAs (3):
hsa-miR-183-3p, hsa-miR-615-3p, hsa-miR-455-3p
